# dendritic spine maintenance

Organism: Xenopus tropicalis
Source: Gene Ontology annotations
Aspect: biological process
Evidence codes: IBA biological aspect of ancestor

The organization process that preserves a dendritic spine in a stable functional or structural state. A dendritic spine is a specialized protrusion from a neuronal dendrite and is involved in synaptic transmission.

Genes annotated directly (1):
- pick1 (protein interacting with PRKCA 1): involved in, IBA

Identifier: GO:0097062
Parent terms: is a cellular component maintenance; is a dendritic spine organization
